Organism: Gallus gallus
Source: Gene Ontology annotations
Aspect: biological process
Evidence codes: IEA electronic annotation

Genes annotated directly (1):
- CHFR (checkpoint with forkhead and ring finger domains): involved in, IEA

Further genes annotated to more specific terms (1):
TTK

GO term: meiotic spindle checkpoint signaling
A signal transduction process that contributes to a cell cycle checkpoint that delays the metaphase/anaphase transition of a meiotic nuclear division until the spindle is correctly assembled and that the chromosomes are attached to the spindle.
Identifier: GO:0044779
Synonyms: intracellular signal transduction involved in meiotic spindle checkpoint; intracellular signal transduction pathway involved in meiotic spindle checkpoint; intracellular signaling cascade involved in meiotic spindle checkpoint; intracellular signaling pathway involved in meiotic spindle checkpoint; meiotic spindle checkpoint
Parent terms: is a spindle checkpoint signaling; is a meiotic cell cycle checkpoint signaling; is a negative regulation of metaphase/anaphase transition of meiotic cell cycle
Child terms with annotated genes: meiotic spindle assembly checkpoint signaling (1)
